microRNA set: peptide cross-linking via chondroitin 4-sulfate glycosaminoglycan (GO:0019800)
Species: Homo sapiens
Database: miEAA, GO Annotations indirect mature

microRNAs (34):
- hsa-miR-6865-3p
- hsa-miR-4714-5p
- hsa-miR-4723-3p
- hsa-miR-1260a
- hsa-miR-146a-3p
- hsa-miR-4635
- hsa-miR-6769b-3p
- hsa-miR-452-3p
- hsa-miR-550b-3p
- hsa-miR-6826-3p
- hsa-miR-335-3p
- hsa-miR-6507-5p
- hsa-miR-1224-3p
- hsa-miR-548az-5p
- hsa-miR-607
- hsa-miR-4662a-5p
- hsa-miR-6892-3p
- hsa-miR-6844
- hsa-miR-509-3p
- hsa-miR-548t-5p
- hsa-miR-6507-3p
- hsa-miR-6715b-3p
- hsa-miR-4709-3p
- hsa-miR-4694-5p
- hsa-miR-548n
- hsa-miR-522-3p
- hsa-miR-6838-3p
- hsa-miR-224-3p
- hsa-miR-4670-3p
- hsa-miR-3185
- hsa-miR-578
- hsa-miR-1260b
- hsa-miR-1305
- hsa-miR-3183
